Organism: Mus musculus
Source: Gene Ontology annotations
Aspect: molecular function
Evidence codes: IEA electronic annotation; ISO sequence orthology

Genes annotated directly (1):
- Rngtt: enables, IEA; ISO

Further genes annotated to more specific terms (1):
Thg1l

GO term: RNA guanylyltransferase activity
Catalysis of the posttranscriptional addition of a guanyl residue to the 5' end of an RNA molecule.
Identifier: GO:0008192
Parent terms: is a guanylyltransferase activity; is a catalytic activity, acting on RNA
Child terms with annotated genes: mRNA guanylyltransferase activity (1); tRNA guanylyltransferase activity (1)
